Organism: Homo sapiens
Source: TransmiR v3, literature

Repressed microRNAs (1):
- hsa-mir-199a-1: SiHa;HEK-293T, ChIP, Luciferase reporter assay; PMID 33933678

Transcription factor: HDAC6 (histone deacetylase 6)
